Organism: Homo sapiens
Source: Enrichr library COVID-19 Related Gene Sets 2021
Set type: gene sets from coronavirus studies: infection signatures, host interactors and screen hits
Resource: https://maayanlab.cloud/covid19/

Genes (485):
ABHD14A-ACY1, ABHD17C, ABTB2, ACOX1, ACSL5, ACTG1, ACYP2, ADAMTS9, ADGB, ADIRF, AHNAK, AKAP1, AKAP12, AKAP13, ALAS1, ANKS1A, ANTXR2, APC, APOB, APOL6, AQP3, ARHGAP21, ARHGEF18, ARHGEF2, ARID3B,
ARL4C, ASAP1, ASAP2, ATXN1, B3GNT5, B3GNT7, B4GALT5, BAIAP2L1, BAIAP3, BCL3, BCL9L, BICD1, BMAL2, BMPR1B, BRD2, BRPF1, BRPF3, BUB1B-PAK6, C2CD2, C4B, CACNA1D, CAPN1, CAPRIN2, CAV1, CD59,
CDC42BPB, CDC42BPG, CDC42EP2, CDIP1, CDK9, CDKN1A, CDR2L, CEACAM1, CEACAM6, CEMIP, CERS1, CFLAR, CGN, CHD7, CHERP, CHIC2, CIDEB, CKMT1B, CLASP1, CLDN11, CLDN4, CLU, CMTM3, CNBD2, CNNM2,
CNOT4, CNST, COBLL1, COL26A1, COPA, CRK, CSGALNACT2, CSNK1E, CTAGE8, CTNND1, CTSB, CUL9, CYB5R2, DAAM1, DCBLD2, DHRS9, DIP2B, DLL4, DNMBP, DNMT1, DOCK7, DOCK8, DPF1, DSC2, DSE,
DSP, DST, DTX3L, DUSP4, DUSP5, DUSP7, DYNC1LI2, EEF2, EFNB2, EGFR, EGR1, EHBP1L1, EHD4, EIF3A, EMP1, ENC1, EPB41L1, EPHA2, ERRFI1, ETS1, ETS2, F2RL1, FAM53C, FBXO31, FERMT1,
FGA, FGD6, FGF23, FGFR1, FGFRL1, FHL2, FLNA, FLNB, FLNC, FLRT3, FN1, FOSB, FOSL1, FOXO3, FOXQ1, FRMD6, FRMD8, FSIP2, FUT1, GADD45B, GARNL3, GCLC, GCNT3, GIGYF2, GJA1,
GK, GLG1, GLUD1, GNL3L, GPAT3, GPATCH1, GPATCH2L, GPHRB, GPR161, GPRC5A, GPRC5B, GPRIN1, GRAMD1A, GSTT2, GTF2H2C_2, GTPBP1, HAMP, HCAR1, HDLBP, HERC3, HERPUD1, HIF1AN, HIPK1, HK1, HK2,
HKDC1, HMGA1, HNF4A, HNRNPH1, HNRNPUL1, HOXC9, HSPE1-MOB4, ID1, IER2, IER3, IFNGR1, IGF1R, IGF2, IGFBP4, IL11, IL4R, INPP1, IRF1, IRS2, ITGA2, ITGA3, ITGA5, ITGA6, ITPR3, ITPRIP,
JOSD1, JRK, JUNB, KAT6A, KAT7, KATNAL1, KCNJ15, KCNJ2, KIF13A, KLF13, KLF16, KLF5, KLF6, KRT18, KRT6A, LAD1, LAIR1, LAMB3, LAMC2, LARP4B, LASP1, LCMT2, LDLR, LMO7, LPGAT1,
LRFN3, LRP10, LRRC46, LRRC8A, LRRFIP1, LUZP1, MACF1, MAGED1, MALL, MAN2B1, MAP1LC3B, MAP3K4, MAP4, MAP4K4, MBOAT2, MCL1, MED13L, MEPCE, METTL14, MFHAS1, MGA, MICAL2, MICAL3, MIDN, MKI67,
MMP1, MMP10, MMP3, MNT, MPRIP, MTMR14, MTRNR2L8, MUC13, MUC17, MUC5AC, MYADM, MYC, MYO10, MYO18A, MYO1A, MYO1E, MYO9B, NAV3, NBEAL2, NBPF19, NBPF26, NDE1, NES, NFE2L1, NIPA1,
NIPAL2, NKIRAS2, NMNAT2, NPIPA2, NPIPA5, NR2C1, NUCLEOLIN, NUMA1, ODF2, OGFR, OTUD5, P4HB, PAK1, PANX1, PARD6B, PARP12, PCDH1, PCDH7, PDGFRA, PHACTR3, PHLDA1, PIK3CD, PITPNM2, PLCD3, PLCXD1,
PLEC, PLEKHA6, PLEKHG2, PLEKHM1, PLIN3, PLOD3, PMP22, PODXL, POGLUT1, POLR3A, POM121, POMGNT1, PPFIA1, PPP1R13L, PPP1R15A, PRDM4, PRKAB2, PRKCD, PRODH, PRR15L, PRR36, PRRC2C, PRRG3, PRRT2, PRSS22,
PTK2, PTPN23, PXN, PYGB, RAB11FIP4, RAB35, RAD54B, RASAL2, RASGRF2, RASSF5, RBM19, REG4, RELL1, RELT, RETSAT, RFFL, RGS2, RHOB, RHOF, RHPN2, RILP, RIOK3, RNF145, RNF216, RNF39,
RPL28, RUFY1, S100A14, S100A16, SAP30BP, SCFD2, SCN8A, SCRN1, SDC4, SEMA4B, SERINC5, SERPINE1, SETD5, SETDB1, SFI1, SFN, SGK1, SGSH, SH3BGRL3, SH3BP1, SH3RF1, SH3TC1, SHB, SHH, SIK1,
SLC20A1, SLC25A25, SLC45A4, SLC5A3, SLC67A2, SLC7A11, SLK, SMAD3, SMN1, SMOX, SMURF1, SNAI1, SNX9, SOCS3, SOX5, SOX8, SP6, SPDYE2, SPEN, SPIRE1, SPRY4, SPTAN1, SPTBN1, SPTLC2, SRRT,
ST3GAL2, ST6GAL1, STAT3, STC1, STIM1, STK10, STK40, STOM, STRIP2, STXBP5, SUCO, SUPT5H, SYP, SYT7, SYTL2, TACC2, TAF7, TCF7, TFIP11, TGFB1, THOC5, THRB, TJP2, TLE3, TM4SF1,
TM9SF1, TMBIM1, TMEM198, TMEM214, TMEM45B, TMEM51, TMEM92, TNFAIP8, TNFRSF10B, TNFRSF21, TNFSF13B, TNIK, TNS4, TOLLIP, TOMM40L, TRAIP, TRAK1, TRIB1, TRIM15, TRIM33, TRIM8, TSPAN14, TSSK2, TTC9, TUBB3,
TXNRD1, UBALD1, UBR4, UGT1A10, URAD, USF1, USP53, VASP, VGF, VPS18, VPS37B, WASF2, WDPCP, WDR3, YWHAZ, ZBTB2, ZFP36, ZFP36L1, ZFYVE19, ZMIZ1, ZNF142, ZNF215, ZNF217, ZNF230, ZNF267,
ZNF282, ZNF483, ZNF532, ZNF561, ZNF562, ZNF649, ZNF697, ZNF710, ZNF841, ZXDB

Gene list: 500 genes up-regulated by SARS-CoV-2 in human Caco2 cells at 4h from GSE148729 mock
Study: GSE148729
